Curated Gene Ontology annotations of one organism
Evidence codes: ISS sequence or structural similarity

mitochondrial inner membrane (cellular component, GO:0005743)
- MT-ND4L (NADH-ubiquinone oxidoreductase chain 4L): located in, ISS

respiratory chain complex I (cellular component, GO:0045271)
- MT-ND4L: part of, ISS

NADH dehydrogenase (ubiquinone) activity (molecular function, GO:0008137)
- MT-ND4L: enables, ISS

Organism: Vampyressa pusilla
